Compound: GR 89696
Species: Homo sapiens
Database: DGIdb

Targets (6):
- OPRK1 (opioid receptor kappa 1): agonist; GuideToPharmacology
- CYP2C9 (cytochrome P450 family 2 subfamily C member 9): DTC
- KCNH2 (potassium voltage-gated channel subfamily H member 2): DTC
- CYP2C19 (cytochrome P450 family 2 subfamily C member 19): DTC
- CYP3A4 (cytochrome P450 family 3 subfamily A member 4): DTC
- EHMT2 (euchromatic histone lysine methyltransferase 2): DTC
